Disease: extrahepatic bile duct carcinoma
Species: Rattus norvegicus
Database: Rat Genome Database disease ontology annotations
Description: A cholangiocarcinoma that arises from the extrahepatic bile ducts.
Identifier: DOID:4682
Synonyms: carcinoma of extrahepatic bile duct; extrahepatic bile duct cancer
Parent terms: is a cholangiocarcinoma
Child terms with annotated genes: extrahepatic bile duct adenocarcinoma (4)
Evidence codes: ISO sequence orthology

Genes annotated directly (1):
- Xpo1 (exportin 1): disease progression, ISO PMID:27279267

Further genes annotated to more specific terms (4):
- Bap1 (BRCA1 associated deubiquitinase 1)
- Pbrm1 (polybromo 1)
- Rac1 (Rac family small GTPase 1)
- Slc7a5 (solute carrier family 7 member 5)
